GO term: linear element
Species: Candida dubliniensis CD36
Database: Gene Ontology annotations
Description: A proteinaceous scaffold associated with fission yeast chromosomes during meiotic prophase. Linear elements consist of a protein complex, LinE, with four main structural components (Rec10, Rec25, Rec27, and Mug20 in S. pombe) associated with chromatin. The resulting structure is related to but not equivalent to the synaptonemal complex.
Identifier: GO:0030998
Parent terms: is a synaptonemal structure
Aspect: cellular component
Evidence codes: IEA electronic annotation

Genes annotated directly (2):
- SMT3 (SUMO family protein): located in, IEA
- CD36_21800 (serine/threonine protein kinase): located in, IEA
